Scc2-Scc4 cohesin loading complex
Bos taurus, Gene Ontology annotations

A eukaryotically conserved heterodimeric protein complex (comprising adherin and the chromatid cohesion factor MAU2/Scc4/Ssl3) required for the loading of a cohesin, complex onto DNA.

Identifier: GO:0090694
Synonyms: Mis4-Ssl3 cohesin loading complex
Parent terms: is a SMC loading complex
Aspect: cellular component
Evidence codes: IBA biological aspect of ancestor; IEA electronic annotation

Genes annotated directly (2):
- MAU2 (MAU2 sister chromatid cohesion factor): part of, IBA; IEA
- NIPBL (NIPBL cohesin loading factor): part of, IBA; IEA
